# Coxsackievirus A1 VP3

Organism: Homo sapiens
Source: Enrichr library Virus-Host PPI P-HIPSTer 2020
Set type: human proteins that interact, or are predicted to interact, with a virus or viral protein
Resource: http://phipster.org/

Genes (37):
SELE, GRB2, SVEP1, STAT1, YWHAG, YWHAQ, CSMD1, CSMD2, YWHAE, CD8A, C4BPB, SELP, BRCA1, EP300, CFHR1, ATP1B1, APP, SFN, SRC, SRPX, YWHAH, FBLN7, STAT3, CD55, CSNK2A1,
YWHAZ, VCAM1, YWHAB, SUMO2, NPM1, CFHR5, ICAM1, CFHR3, CFH, CFHR4, CFHR2, FN1
